Endometritis
Homo sapiens, DisGeNET, all sources

UMLS: C0014179
Class: Disease or Syndrome

Score 0.1 to 0.3 (5):
CASP3, CASP6, CASP7, CASP9, IL1A

Score below 0.1, mostly text-mined (41):
TLR4, IL1B, TNF, MPO, IFNA1, IFNA13, IL10, TLR2, HDAC9, NLRP3, ACHE, BCHE, CAT, SLC26A2, FGF12, GABPA, PRMT1, ICAM1, CXCL8, MMP9, NFE2L2, NUCB2, PTEN, PTGS2, RELA,
S100A4, SYT1, TLR3, TLR6, TXNIP, SPINK5, DDAH2, GORASP1, WNK1, GPAT3, CYP2R1, NLRP5, MIRLET7C, MIR148A, MIR19A, MIR223
